Organism: Homo sapiens
Source: DoRothEA, low-confidence levels D and E
Confidence scale: A (highest, curated) to E (lowest, predicted from motifs or co-expression)

Confidence E, positive mode of regulation (38):
- ZNF493 (zinc finger protein 493)
- ERO1B (endoplasmic reticulum oxidoreductase 1 beta)
- NDRG3 (NDRG family member 3)
- ZNF585B (zinc finger protein 585B)
- ZNF789 (zinc finger protein 789)
- SLC2A11 (solute carrier family 2 member 11)
- KCNN2 (potassium calcium-activated channel subfamily N member 2)
- ACAD10 (acyl-CoA dehydrogenase family member 10)
- AKAP3 (A-kinase anchoring protein 3)
- HMGN3 (high mobility group nucleosomal binding domain 3)
- PTGR3 (prostaglandin reductase 3)
- FAM227B (family with sequence similarity 227 member B)
- ZNF491 (zinc finger protein 491)
- TRIM45 (tripartite motif containing 45)
- ZNF875 (zinc finger protein 875)
- ZNF135 (zinc finger protein 135)
- ZNF415 (zinc finger protein 415)
- SRGAP3 (SLIT-ROBO Rho GTPase activating protein 3)
- ZNF235 (zinc finger protein 235)
- ZNF18 (zinc finger protein 18)
- CEP162 (centrosomal protein 162)
- NEK10 (NIMA related kinase 10)
- RNF43 (ring finger protein 43)
- ZNF846 (zinc finger protein 846)
- ZNF404 (zinc finger protein 404)
- SPAG8 (sperm associated antigen 8)
- ZMYND12 (zinc finger MYND-type containing 12)
- CFAP92 (cilia and flagella associated protein 92 (putative))
- ZNF544 (zinc finger protein 544)
- PIERCE2 (piercer of microtubule wall 2)
- PXMP4 (peroxisomal membrane protein 4)
- ZNF285 (zinc finger protein 285)
- ZNF382 (zinc finger protein 382)
- ZNF345 (zinc finger protein 345)
- AMT (aminomethyltransferase)
- CCDC121 (coiled-coil domain containing 121)
- LIAS (lipoic acid synthetase)
- ZNF546 (zinc finger protein 546)

Transcription factor: ZNF233 (zinc finger protein 233)
